Structure: optic disc
Species: Mus musculus
Database: Alliance of Genome Resources curated wild-type expression
Identifier: EMAPA:18238
Parent terms: part of optic stalk; part of retina
Aspect: anatomical structure

Genes expressed here (16):
- Crym (crystallin, mu): (TS22, RNA in situ) PMID:12702772
- Dcc (DCC netrin 1 receptor): (TS24, immunohistochemistry) PMID:10843775; (TS22, immunohistochemistry) PMID:9331350; 1 more
- Dlk1 (delta like non-canonical Notch ligand 1): (TS22, RNA in situ) PMID:12702772
- Fgfr1 (fibroblast growth factor receptor 1): (TS23, immunohistochemistry) PMID:12209838; (TS27, immunohistochemistry) PMID:12209838; 1 more
- Gfap (glial fibrillary acidic protein): (TS27, immunohistochemistry) PMID:1723659; (TS28, RNA in situ) PMID:1723659; 2 more
- Gli2 (GLI-Kruppel family member GLI2): (TS24, immunohistochemistry) PMID:19505455
- Gli3 (GLI-Kruppel family member GLI3): (TS24, immunohistochemistry) PMID:19505455
- L1cam (L1 cell adhesion molecule): (TS22, immunohistochemistry) PMID:9331350
- Lingo1 (leucine rich repeat and Ig domain containing 1): (TS23, immunohistochemistry) PMID:30201307; (TS22, immunohistochemistry) PMID:30201307
- Nes (nestin): (TS25, immunohistochemistry) PMID:10842089; (TS22, immunohistochemistry) PMID:10842089; 1 more
- Ngfr (nerve growth factor receptor (TNFR superfamily, member 16)): (TS23, immunohistochemistry) PMID:30201307; (TS22, immunohistochemistry) PMID:30201307
- Ntn1 (netrin 1): (TS22, immunohistochemistry) PMID:9331350
- Pax2 (paired box 2): (TS22, RNA in situ) PMID:1977575; (TS22, immunohistochemistry) PMID:9331350; 3 more
- Ptn (pleiotrophin): (TS22, RNA in situ) PMID:12702772
- Smad1 (SMAD family member 1): (TS24, immunohistochemistry) PMID:19505455
- Zic1 (zinc finger protein of the cerebellum 1): (TS23, RNA in situ) PMID:31638440
